# CMP

Organism: Homo sapiens
Source: Enrichr library Metabolomics Workbench Metabolites 2022
Set type: enzymes and proteins linked to a metabolite
Resource: https://www.metabolomicsworkbench.org/

Genes (14):
- CEPT1 (choline/ethanolamine phosphotransferase 1)
- CHPT1 (choline phosphotransferase 1)
- CMPK1 (cytidine/uridine monophosphate kinase 1)
- CMPK2 (cytidine/uridine monophosphate kinase 2)
- CRLS1 (cardiolipin synthase 1)
- ENPP1 (ectonucleotide pyrophosphatase/phosphodiesterase 1)
- ENTPD8 (ectonucleoside triphosphate diphosphohydrolase 8)
- NT5C1B-RDH14 (NT5C1B-RDH14 readthrough)
- PGS1 (phosphatidylglycerophosphate synthase 1)
- ST6GALNAC3 (ST6 N-acetylgalactosaminide alpha-2,6-sialyltransferase 3)
- ST6GALNAC4 (ST6 N-acetylgalactosaminide alpha-2,6-sialyltransferase 4)
- UCK1 (uridine-cytidine kinase 1)
- UCK2 (uridine-cytidine kinase 2)
- UCKL1 (uridine-cytidine kinase 1 like 1)
